microRNA set: AAUAUAU
Species: Homo sapiens
Database: miEAA, miRBase Seed family mature

microRNAs (1):
hsa-miR-1277-5p
